cellular response to cocaine
Macaca mulatta, Gene Ontology annotations

Any process that results in a change in state or activity of a cell (in terms of movement, secretion, enzyme production, gene expression, etc.) as a result of a cocaine stimulus. Cocaine is a crystalline alkaloid obtained from the leaves of the coca plant.

Identifier: GO:0071314
Parent terms: is a response to cocaine; is a cellular response to alkaloid; is a cellular response to oxygen-containing compound
Aspect: biological process
Evidence codes: IEA electronic annotation

Genes annotated directly: involved in, IEA (4):
SLC1A1, SLC1A2, SLC1A3, TGM2
